Gene list: Shiga Toxin
Species: Homo sapiens
Database: Harmonizome dataset CTD Gene-Chemical Interactions
Link: http://ctdbase.org/detail.go?type=chem&acc=D022621
Set type: chemical
Association: gene-chemical associations by manual literature curation
Measurement: association by literature curation

Genes (8):
- FOS (Fos proto-oncogene, AP-1 transcription factor subunit)
- MAPK1 (mitogen-activated protein kinase 1)
- CXCL8 (C-X-C motif chemokine ligand 8)
- IL1B (interleukin 1 beta)
- NFKB1 (nuclear factor kappa B subunit 1)
- TNF (tumor necrosis factor)
- ADRB2 (adrenoceptor beta 2)
- MAPK3 (mitogen-activated protein kinase 3)
